NCIH441
Homo sapiens, Harmonizome dataset DepMap CRISPR Gene Dependency

Lung Adenocarcinoma cell line (Cancer Dependency Map)

Link: https://depmap.org/portal/cell_line/ACH-000638
Set type: cell line
Association: gene-cell line associations by sensitivity of cell line to gene knockdown
Measurement: relative cell proliferation

Genes (395):
ZHX2, COLEC10, CCN3, EAF2, NTAQ1, NCALD, SLC30A8, ZNF572, ZHX1, SAMD12, ASB4, SOX5, GDF6, MSMP, KCNV1, SACK1A, LRATD2, ENPP2, RTL3, EOLA1, C8orf76, BAALC, CHODL, DEPTOR, DCSTAMP,
SLC16A3, KRT84, ELF3, AARD, HAS2, TRIM49B, COMMD7, ZCCHC17, UNC13C, ETAA1, RRBP1, NKX2-1, RXRB, RSPO2, STX6, KCNK13, ADRA2B, C5orf63, PTPRG, ARIH2, TYW2, APOF, NETO2, APOL1, SELENOP,
SPATA31F1, CCDC191, FAM110B, TLE1, SRPK3, SQLE, ZFPM2, ABTB3, WWC1, ARAP1, GABRA5, SLC6A5, USP15, TMEM252, MTSS1, SLC2A7, DPP3, ADGRF5, CPQ, DUSP13B, DDC, C2orf78, ZCCHC2, USP48, SLF1,
ADCY3, REV1, CCDC159, COL14A1, ITCH, UBE2F, FEZF2, TMEM215, TMPRSS15, OR6Y1, RUSF1, RMDN3, TKTL1, SUPT7L, RRP1B, TTC24, SPATA31A3, KCNS2, CLPX, NPR2, CACNA2D2, ATAD2, IL12RB1, SMURF2, CATSPER1,
FOXA1, ASPNAT, AKAP8L, WASHC5, RIT2, TAFA1, CORT, CDH5, RAMP2, TNXB, PNMA6A, CHD5, P4HTM, ZNF705B, NEGR1, MAPK6, FAM91A1, NDUFAF2, MNMIP1, ICAM5, ERP27, FAM89B, MAZ, PLAT, AMER3,
ABRA, ZBED4, LRRC20, RENBP, GALP, C5AR1, CCL27, SHLD1, NPAS4, TBC1D31, RASSF1, USP14, CDK2AP2, KLHL38, ALDH4A1, C9orf50, ATP2B3, GGA1, IL37, RECK, GBP5, SEPTIN14, KCTD21, OR4K5, ZNF785,
ANKRD6, SYP, DNAI7, PDK3, ADCY6, MDP1, FBXO43, SLC2A5, FMO1, TRIM69, AMER2, PHF24, ELOA, GRID1, SLC16A11, DAZAP1, CDO1, DOC2A, DERL1, ACP3, UGT2B7, GBA2, SLC52A1, MCM8, SDHAF1,
ACOX1, SLC35G6, COL9A1, FAM117A, HLA-C, TOMM5, CD1D, SUPT3H, PROKR1, LOXL3, PRSS3, STAT6, PCSK2, BCL2L14, PRKACG, ANXA13, TAL2, KRTAP13-1, FSCB, VDAC3, RAP1GAP, MAGI1, UACA, MAPKAPK5, NFU1,
RIMS2, VSIG10, BCAP31, ZMYND15, PYGL, SEPTIN11, PABPC3, TTC7A, IQGAP3, IL12RB2, CFI, CBY1, SNTN, CLIC2, PAX6, BCL6, IL21R, FBXO7, ZNF736, NEUROG3, FMR1NB, IFIT3, ASPHD1, KRT79, ZCCHC7,
APBA2, BBC3, NAA40, TIGIT, FOLH1, UBE2R2, PLA2G2D, JMJD1C, CAPNS2, ASIC1, PGM5, TMEM223, SDC2, FIBIN, RAB13, EPHA10, BRIP1, HSPA1L, PRB2, SPINT2, CDC42EP2, GOLGA6L6, COL1A2, DMRTA2, KRT32,
POLD4, CCIN, ATP13A2, FBP2, JAZF1, LUC7L2, OR10Q1, MMRN2, ESCO2, SAV1, NFE2L1, ZNF436, OR4K2, BRMS1, UAP1, SPTBN5, SENP8, SAP25, PRRC2C, SYBU, AASDH, SOCS5, FDX1, MIMS1, ECH1,
CADM2, KRTAP19-6, PRDX3, SFTA2, APBB3, E2F1, CADPS, SP6, PARP4, CMTM3, DYNC2I2, OSR2, MYF5, DYDC1, FIGNL1, TRIM40, REC8, CRACDL, ANKRD13B, ACSM3, WDR5B, CBX1, MAP1LC3A, KLF17, RNF38,
COCH, PIRT, HIRIP3, MCEMP1, CBLN1, LRRC4C, SPINK4, CIBAR1, VPS36, TSC2, HIKESHI, TAS1R1, LCOR, RALGAPA1, RASGRP1, ITGA3, DNAAF19, CA9, HPSE2, MYL11, BCAT1, TPM2, PRSS8, GGA3, RHBDL3,
ERICH5, PRSS1, HSD17B4, NRDC, GCSH, TSC22D3, TLX2, RFWD3, ZBTB22, TSC1, SHLD2, USP49, SULF1, GZMK, AMOTL2, MUC7, CTNNA3, RABL2A, GAB2, RBM12, MAGEA11, PRAMEF11, ZBTB2, NKIRAS2, NEU1,
TSKU, CRHBP, LHFPL5, COL6A6, LTB4R, SDSL, FOXO3, BARHL1, GAL3ST3, PRR14L, NPFF, FBXO32, DCAF6, SPNS1, CYBRD1, CNTNAP3B, SLFN5, PRR14, ELOA2, SPATA31A7, CCDC6, F5, CIRBP, PSMF1, MRPL13,
KCTD13, CA8, MDK, KCNK7, TCF7, AMBRA1, PPY, UNC13B, FEZF1, CLVS1, AP3M2, METTL25, PCDHB14, FRMD5, DEFB115, PF4, ZNF706, TAF1L, GRID2, CFAP206
